Organism: Mus musculus
Source: Enrichr library MGI Mammalian Phenotype 2017
Set type: genes associated with a phenotype

Genes (12):
C8ORF44-SGK3 Dsg4 Foxn1 Hr Krt25 Krt71 Ksr1 Liph Pkp3 Rhbdf2 Scd1 Sp6

Gene list: MP:0010685 abnormal hair follicle inner root sheath morphology
